Organism: Mus musculus
Source: Mouse Genome Informatics, Mammalian Phenotype annotations of single-gene genotypes

Genes whose perturbation gives this phenotype (4):
- a (nonagouti): A<y>/a PMID:1409442; A<w-J>/A<w-J> PMID:1409442
- Mc1r (melanocortin 1 receptor): Mc1r<e>/Mc1r<e> PMID:1098946
- Rab38 (RAB38, member RAS oncogene family): Rab38<cht>/Rab38<cht> PMID:18832574
- Tyr (tyrosinase): Tyr<c-p>/Tyr<c-p> PMID:6793688

Phenotype: abnormal hair follicle melanogenesis
failure of or anomaly in the biosynthetic pathway of melanin formation in hair follicles
Identifier: MP:0004382
Parent terms: is a abnormal coat/hair pigmentation; is a abnormal melanogenesis
